Compound: GDC-0879
Species: Homo sapiens
Database: Probes & Drugs

Targets (23):
- ABL1 (ABL proto-oncogene 1, non-receptor tyrosine kinase): biochemical pActivity 5.5
- BRAF (B-Raf proto-oncogene, serine/threonine kinase): inhibitor; biochemical pActivity 9.8; cellular pActivity 9.77
- MINK1 (misshapen like kinase 1): biochemical pActivity 6.0
- JAK1 (Janus kinase 1): biochemical pActivity 5.11
- ERBB3 (erb-b2 receptor tyrosine kinase 3): biochemical pActivity 5.64
- CSNK1D (casein kinase 1 delta): biochemical pActivity 5.85
- TGFBR1 (transforming growth factor beta receptor 1): biochemical pActivity 5.31
- STK10 (serine/threonine kinase 10): biochemical pActivity 5.89
- CIT (citron rho-interacting serine/threonine kinase): biochemical pActivity 5.46
- SLK (STE20 like kinase): biochemical pActivity 5.89
- TNIK (TRAF2 and NCK interacting kinase): biochemical pActivity 5.64
- MAP3K19 (mitogen-activated protein kinase kinase kinase 19): biochemical pActivity 6.04
- RIOK2 (RIO kinase 2): biochemical pActivity 5.92
- RIPK2 (receptor interacting serine/threonine kinase 2): biochemical pActivity 5.6
- MAPK10 (mitogen-activated protein kinase 10): biochemical pActivity 5.6
- MAP4K4 (mitogen-activated protein kinase kinase kinase kinase 4): biochemical pActivity 5.64
- ACVR1B (activin A receptor type 1B): biochemical pActivity 5.62
- MAPK3 (mitogen-activated protein kinase 3): cellular pActivity 7.2
- MAP2K5 (mitogen-activated protein kinase kinase 5): biochemical pActivity 5.29
- CSNK1E (casein kinase 1 epsilon): biochemical pActivity 6.89
- MAPK1 (mitogen-activated protein kinase 1): cellular pActivity 7.2
- BMPR1B (bone morphogenetic protein receptor type 1B): biochemical pActivity 5.75
- RAF1 (Raf-1 proto-oncogene, serine/threonine kinase): biochemical pActivity 8.72
